microRNA set: chr20 13293639 13296453
Species: Gallus gallus
Database: miEAA, miRBase Cluster precursor

microRNAs (2):
gga-mir-1687, gga-mir-6677
